Set: HEPG2
Species: Homo sapiens
Database: Harmonizome dataset BioGPS Cell Line Gene Expression Profiles
Description: Human hepatocellular carcinoma, established from the tumor tissue of a 15-year-old argentine boy with hepatocellular carcinoma in 1975. (BRENDA Tissue and Enzyme Source Ontology, BTO_0000599)
Set type: cell line
Association: gene-cell line associations by differential expression of gene across cell lines
Measurement: gene expression by microarray

High expression (940):
PGC C8G C8B KHK IQSEC1 ABCB4 APOA1 PROC NPC1L1 AFP KLHL25 SERPINC1 A1CF IL17RB SERPINA7 TTC38 PLLP MST1L CIDEB NR1I2 RELN ACTA1 UGT2A3 KIZ CRLF1
SLC22A7 LCAT ITIH3 ITIH2 CRYAA HNMT CLDN6 AMT ANG RBP4 MAT1A DIDO1 CENPT MASP2 PIDD1 MLXIPL CHRD COL9A2 SLC2A2 IL1RN HPN PCSK1N LAIR2 APOB APOM
APOH SULT2A1 SSUH2 AFDN-DT HPD CLUHP3 SLC13A3 RGN C2 F10 CYP1A1 VIL1 F11 MATN3 SLC7A9 SLC47A1 HGFAC CERS4 PICK1 CARD9 RHBG SERPINA5 AOC3 MST1 CCL16
SLC30A10 FZD4 GSAP HP SAA4 APOC1 APOC3 APOC2 SERPIND1 NR0B2 SLC29A3 CYP19A1 SEMA3G ASGR1 SNX5 ZNF556 C2orf72 ABCC6 HYAL1 ETNK2 ORM1 SLC17A9 GPC3 SERPINF2 SERPINF1
ARID3A FMO5 ACSS3 AGXT SEMA4G SULT1A2 CPPED1 HLF DUSP9 CPN2 UPK3A MBL2 PCSK6 GCKR ABCC2 ABCG5 ZCCHC2 TNNI2 ADH6 SCN1A RNASE4 LGALS2 SERPINA4 SLC6A4 CA5A
CFI PTPRU IGSF1 ASGR2 DIO1 LGR5 PRODH2 CPB2 FOXA2 ALDH4A1 VSNL1 FTCD PECR SMYD2 RAP1GAP PEBP1 RHOBTB1 SULT1A1 ABCC10 DHRS2 PRR5 LRRC20 RPS6KA3 ABCB6 PRPSAP1
AGT ALB HAMP TF AHSG MACROH2A2 FZD5 LOC440434 NAGPA ACAA1 PALB2 CSE1L SLC5A6 FOXRED2 NINL SOS1 USB1 GSTT1 NEU1 TTLL4 MSRB1 PIPOX PCYT2 MAP4K4 LYRM1
CTDSP1 POR ETFB ROCK2 GLUD1 MGST2 OBSL1 FARP1 LZTS3 MTG1 PCBP4 HTT INPP5A TUBG1 MPHOSPH10 SOX12 NCOA4 CUL7 CEP43 DNPEP EPB41L1 GATA4 GLRX5 FDXR PLXNB1
ADI1 TKFC STARD7 ASXL2 ATIC MED24 ZNF787 PEG10 SERPINA1 CES2 COASY SMO ODAM OR7E14P SERPINA10 C4BPA UBOX5 CYP4F12 SFI1 ITPKA LINC00115 STAR CORO2A ALDH1L1 PRF1
RASSF4 AKR1D1 ASPSCR1 CPED1 KRT23 CLSTN3 CX3CL1 ATN1 PEG3 SND1-IT1 PLA2G2A FGG SLC2A9 SERPINA6 HSD11B2 ABAT SLC38A3 IQGAP2 BCAM ATP7B COL9A3 ELOVL2 GFOD2 ARHGEF3 UBAP2
PMM2 TJAP1 ATP5F1C ATG4B UROD AKAP1 SMYD5 PCGF2 GDI2 TRIM24 DHRS11 KIAA0485 AKR1C1 DNMT3B ARFGAP1 NTAN1 DECR2 ATP6V0E2 STAU1 SLC25A1 SPG7 PREB RNF208 WDR33 HYAL2
ARHGAP17 SLC2A1 EML4 CALR MGRN1 PANK2 YTHDF1 NRBP1 FASLG ZGPAT UGDH WDCP NHEJ1 SLC35D1 UCKL1 CHPT1 COBLL1 KAT8 CDIP1 RAB5IF PSMF1 TIE1 PHF10 RABEP2 PRDX3
CDR2 MAN1A1 CROCCP2 FKBP1B PTCD3 RPS24 SPP1 TRPC4AP KPNA3 CST3 ELP1 ASXL1 DCTN5 EHBP1 CHD7 ARL5A DPP4 VWA1 PSMD1 LCMT1 CDS2 ITPR2 HSPD1 ARAP1 GORASP2
SGK2 A2M DHX35 SEMA3B ZC3H3 AMBP FGFR4 GLDC GDPD3 F2 C4BPB TTR ALOX12P2 NR5A1 SLC2A8 GAS2 CES1 GNAZ PAH F5 FABP1 PLAGL2 APOA2 SMPX MTTP
COLEC11 NR1H4 SERPINA3 MERTK SLC68A1 FCGBP SUGCT ACOX2 FGL1 CIDEC C1orf115 TM4SF5 PLPPR1 GIPC2 C3 EBLN2 PHKG2 CEBPA SCGN MBNL3 HGD ETNPPL COQ8A PPP2R2D ALDH8A1
PPIF FGFR3 NAT8 PKD1P1 NPR2 NINJ1 MICU1 GINS1 EPS8L3 NAALADL1 PTK7 ACP1 CCNJ NUBP1 XRCC5 TBCB FCGRT AIMP1 FNDC4 ALDH18A1 SLCO2B1 TRIM26 ATF7IP2 APMAP TFB1M
TBC1D10B ZFHX3 RFNG GNG5 PPRC1 TASP1 CAMK2N1 RTL10 AKR1C2 NAA60 GGA2 MAZ MSX1 PDXDC1 MCMBP ENTPD6 ECI2 FXN DBNDD1 E2F6 LPAR6 DHX57 FRAS1 CFB CAMK2B
HNF4A HPR GABPB1-IT1 BMP4 RNF43 ZIM2 LRP4 FGB PROM1 PIGZ PON3 LIPC RUFY2 DPEP1 GSTA1 PIEZO2 VTN UGT2B28 FGA TIMM23 PBLD FBXO2 ALDH7A1 MXRA8 FST
SLC25A28 ARHGAP12 BHMT2 MRPL18 ENTPD5 PABPN1 ARHGEF28 NELFCD CKM BLCAP ZXDC PSME4 MCM3 ADRM1 PPM1G ZMYND8 USP13 PARN HIC2 NIF3L1 GLRX3 XYLB RAB11FIP3 SETD1A MMD
IFT52 RGS12 STK25 CYB5A PLEKHB1 AAK1 ENPP1 GLUD2 TGFBR3 SPHK1 SLF2 RBM39 CTNNBIP1 KATNB1 HSPE1 TBC1D8 SLC2A3 CARHSP1 ZMAT5 BRD7 NHERF1 PMS1 MINPP1 GPX3 VPS52
EIF2AK1 NAALAD2 FERMT1 MMS19 OR7E47P ARSL ARHGEF10L MINK1 PSKH1 NFATC3 TCTN3 KIF1B SAP130 TSPAN6 CAPRIN2 HADHB POLR3E NEK3 CSNK2B LOC730101 MCCC2 ZBTB3 TRIM15 HHEX FAM193A
MAVS ACAA2 PDLIM1 PPM1H KYAT1 SELENOP LARGE1 GPR35 AKR1B10 TOX3 FOXA1 FCER1G GPX2 CDH15 COLGALT2 CCDC69 F7 C5 CYP4F3 CEACAM1 CYP27A1 ABCB1 INPP5D NPTXR SLC35D2
GMNN ECHDC2 UBXN8 SLC38A7 ETV4 RABEPK APOE FAM53B GK ANAPC1 MYRF PSMB1 ACOX1 PPIL2 GTF3C2 WDR59 CCNE1 CNOT1 AUH FASTKD5 CHKA SOX21 TAF4 ALDH5A1 CFDP1
HIC1 CLASRP CNP AURKA ADGRA3 UGGT1 ERF GLS2 KLF3 DNAJC11 TREM2 USP7 GATB COA3 CDC34 SAC3D1 IDH1 TMEM135 MAP3K11 HSD17B4 ADRA2C FBXL6 SEPHS1 DDC INSIG2
NSMF CLUH ITPA SRC MAPK6 ATG16L1 AZGP1 CLDN15 LYZ BTAF1 UXS1 RAB5C WIPF2 LRPPRC CABIN1 SNORA21 NFS1 TACC2 CD7 DLK1 HDHD3 CPN1 AGPAT3 PROX1 TMEM59L
MMP15 ZNF385D CHN2 SH3BP1 IGFBP1 FANCA LOC51145 SCAF4 DOK4 CYP4F2 ECHS1 LIME1 CADPS2 DLC1 MYO5C RHOB ID2 SNRPB2 CPNE1 DEXI IL32 ORC2 RALY SIAH2 NXT1
LOC399491 FCHSD2 PRMT2IP NDRG3 PSMD3 TMEM230 SS18L1 SPATA20 SLC38A10 ABCD1 MKKS IFNGR1 LIN7A HSP90AB1 MADCAM1 ATRN NDUFAB1 PIK3R2 CEMIP2 CHD1L RBM4B HSD17B1 SLC39A4 TNFRSF13B WDR12
EIF2B4 ABCC1 MAPK13 TRAK1 ANPEP RPS15A NEDD4L PLPP3 RERE POLQ DMTN NSMCE4A JUND ZDHHC6 ZSWIM8 IDE CTSH GOT2 TRIAP1 CDK5RAP1 MTARC1 POLRMT SLC23A2 SOAT2 PDCD11
SCN9A TBX3 CAMK1 E2F1 LITAF PRSS53 SARDH TSPAN7 EPHX2 PDZK1 PASK KLK11 SLC44A4 AOX1 GGTLC1 FILIP1L GNG4 LOC100272216 SLC25A10 ITIH5 EPHA1 AKR1C3 HMGA2 ASF1A WFS1
SF3B5 SLC43A1 TESC VAV2 ZNF592 TMEM177 AFTPH TUBB SLC12A6 CHST3 ABCD4 NSL1 VPS54 FEZF2 URB1 RNASEH1 SEC61A2 TP53I3 PHLPP1 EDC4 DCLRE1C NSUN6 TTC31 CYP2W1 RBM6
TUBB3 CDKAL1 PCNA EPS8L2 SNRPB PCBD1 CRYL1 TMEM214 EPHB4 TEAD4 NID1 CDC123 USP6NL SLC39A14 DPH2 GSS SHANK2 PRP4K ZNF444 ZBTB20 PHACTR2 HSPA12A CTNND1 UQCR10 MAPK14
RXRA MAP3K4 DCTN1 ST6GAL1 SLC66A2 RREB1 AFDN PCBP1 MPST GTF3C1 DLGAP4 EMC8 GRB7 LYPLA2 QPRT ENO3 EHHADH MVB12B ARVCF GFI1 ATP6V0A2 CYP3A5 GDPD5 RNF121 CD33
PALMD CLTCL1 DSC2 ATP1B2 PLEKHA6 NALF2 PIP5K1B GASK1B TLCD3A PPT2 SPOCK2 STARD3 CNNM3 MZT2A LYRM4 SOBP TUBB4B ERLIN1 FBXO9 ANXA9 CRNKL1 CCNJL AK4 GOLGA8B EPHX1
ERGIC3 CD1A ALLC ACSF2 AIPL1 GMDS PTPRO GCLC RAD51C CTBP1 DSP ERAL1 PEX10 PNN ABLIM1 CPE CPLX2 GGH ANGPTL7 FASN RPL19 DUS1L TJP2 WDR6 SMARCA1
LRP5 CTRL SNRPC RMND1 PLIN2 SPINK1 TTLL3 OGFOD1 SORBS1 ABCD3 ECD GSTO1 SLC35H1 SEC31A IGF2R FTL SMG5 ERCC8 MAST3 ADCY9 SCAMP5 ACAT2 PTP4A1 CLN3 GREB1
DDX19A CFAP20 LRRC1 CERS2 SCAP RBKS RNF5 RAB17 SLC6A12 GPR135 PON2 HSPG2 ACTMAP CDK12 MTSS1 OLFML3 ABCG2 TNFSF13 CP GOLGA2P5 MAOB CCL20 GPER1 HS6ST1 OSGIN1
BTK ATXN2L HCFC1 NECAB3 FAM168B S100A12 FAM169A DHRS1 CSTF3 RIDA TEAD3 CPS1 TIA1 MYD88 FOXK2 CDC42EP4 IQCK ALDH1A1 TUBD1 SPTAN1 SH3PXD2A GOT1 CAMK2G ZNF189 PAPSS1
RBCK1 SLC29A1 UQCRC2 MAIP1 NAE1 SPATA2 SCAND1 ANKEF1 BYSL SHLD2 DNAJC22 RBM38 COL16A1 AUP1 HGS

Low expression (554):
CD81, EID1, SRI, CD47, USP20, CNTFR, C1orf216, IER5, HDHD5, GPN3, P4HTM, HECA, TRIP6, INSIG1, ZNF79, PFKFB3, FEM1C, WDR4, QTMAN, H2BC12, BCL2L13, GPAA1, ZNF226, SH3BP5, GLTP,
MIA, NOTCH2, GALNT7, NSUN3, LIMK1, RBM23, MKRN1, ERGIC2, NDUFA5, PSENEN, TSPO, ATP2C1, ZDHHC13, ADGRB2, L2HGDH, TEX30, PRAMEF12, IQGAP1, PDE6D, SEC61G, HK1, C22orf31, VAMP7, ELOB, APC2,
VPS41, PFKM, PRELID3B, IL12RB1, WDR7, OAZ2, H2BC9, ZNF16, RBMS3, H2BC12L, FAM3A, NEK7, CTBP2, PI4KB, ZNF136, ITGA5, USH1C, UNC119B, PPIE, MAP3K3, TP53BP1, EFCAB14, IFT27, NPDC1, PHTF2,
DLD, TRIM16, ZNF302, IDH3G, PARP6, MTDH, ARNT, CHD3, FPGS, APLP1, PPP2R5C, HBE1, C8orf33, PMAIP1, PML, SMPD2, DNASE2, YWHAZ, REX1BD, CREBL2, MACIR, NAMPT, CYTH3, BNIP3L, ATP11B,
MMP9, DYNC2I1, IRF5, ADCY3, ZBED5, COPS6, COMMD8, H2AC13, VPS35L, CACNA1H, OXCT1, PTP4A2, NCAM1, OSBPL1A, DHPS, CHMP5, MRPL24, TRIM23, AGPAT2, COPZ2, ZFAND1, DBP, PRSS50, CDK17, LIAS,
BIN1, MAGEH1, GPKOW, UBL4A, RFX2, ARHGEF9, SNX19, IFT57, AZIN1, ZNF45, REM1, PKD2L1, IDS, RRAS, ATG2A, CACNG1, MSN, RNF24, RBM22, BBX, EDEM1, VAMP4, HOXC6, SLC25A40, FKBPL,
AP2B1, HDGFL3, DAZAP2, HOXD9, ABCA7, PLP2, LGALS9, VIM, DMPK, C6orf62, CA11, TRIM68, FSD1, TAF4B, FBXO28, ZMYND10, BPGM, ADGRL1, IFT56, CCDC91, RNF14, SATB1, TICAM1, AMMECR1, CDK10,
TOPORS, IRAK4, PLAAT4, FGD1, GCC1, ANXA1, CITED2, PARVB, ERCC1, BCAS4, ASB6, SCAMP1, UBN1, RLIG1, FAM3C, PFKP, DNAJC3, TMEM9B, STX1A, MAX, BUD31, ATP7A, UBE2S, TMEM168, TYW2,
ABHD5, GNG12, PCNP, GNA15, GPR137, BTG1, ACAP2, TACC1, HTATSF1, INTS3, PNMT, TPBG, CACNB3, HLA-DMA, EDEM3, RPL13P5, NUCB2, SPANXC, FXR1, PHF21A, MLF1, MTMR6, ALCAM, NEUROD2, RPL11,
IL9R, PALS2, HBQ1, SLC30A9, LDHB, TSR3, RPAP3, VBP1, NDUFS7, ATG12, ATF7IP, TMX1, RABAC1, AP2S1, FAM89B, FOLR1, GOLM1, EML2, TAGLN2, F8, TWSG1, NOC4L, SELENOF, SSH1, RALBP1,
UBE2V2, PRKAA1, CARS1, MTMR9, TRIM25, RTN3, TFG, CRLF3, WASHC4, STT3A, RGS2, TBXAS1, UBE2W, NFIC, WDR13, TMEM231, HPRT1, ARL4D, SLC39A8, IGFBP6, THBD, ACTR6, PODXL, PPP2R3A, KLHL20,
SMCP, GULP1, NDUFS8, ZBTB7A, BCAP29, DRD2, RIC8B, BORCS6, MAGT1, TADA2A, CXCL3, CD70, GARS1, NR2C2, DLL3, CBX3, ALDH9A1, ZNF146, ADCK2, KRR1, COX8A, STXBP1, BTBD1, TTC33, CRYBB1,
ZNHIT1, DNASE1L1, RPL27A, BRF2, UTP11, TRAF3IP2, SDHB, SNX13, DRD5, CHSY1, SLC39A9, C1QTNF1, APC, NDUFS6, TMED7, CBX6, ZNF394, TRMT2B, NDUFB7, MED13L, DAD1, PDE6B, PEX7, EPRS1, PCDHGA1,
HOXB7, LYST, NFYB, KRT10, PRPS2, ERBIN, FAM13A, SLPI, PRMT2, TSC22D3, HSPA13, SRPK2, SLC25A24, H2BC6, YIPF5, CAPZA2, EXTL3, TLE2, SIKE1, RAP1B, POLD2, ZNF395, CHMP2A, TMEM109, AOPEP,
RPL8, DYRK2, YBX3, KDM5A, DENR, NDUFB5, ULBP2, CHRNG, TMEM106B, UBE2M, DPY19L1, JAG2, RPL30, TTC1, UBQLN2, NFIX, DEGS1, TBL1XR1, GUK1, DDX49, DOCK9, H2BC10, CNOT8, PSMC3, TOR1AIP1,
GSTP1, NIPSNAP2, COTL1, AIRIM, SYPL1, DDX3X, PCDHB13, APH1A, FHOD3, POT1, FBP2, ACBD3, JUNB, MS4A1, TREX1, SCPEP1, PRSS23, DUSP4, LEMD3, BCAS2, MCTS1, CLCF1, LMAN2, GPSM2, CAP1,
LRP10, CALB2, MAP3K9, BACE2, ATP2B4, GTF2F1, EIF2S1, TRIM45, GALNT11, USP33, SMU1, AASDHPPT, INPPL1, INTS8, SEMA3C, CAV1, ME1, RAB5A, RSF1, NMI, VSTM4, PPP1CB, LYRM9, PLCG2, BMAL1,
ZBTB1, MUS81, TRIM32, RPLP1, CLINT1, XYLT2, AKT3, CCNI, AP1S1, COL1A1, TAF1A, TOLLIP, PDS5A, KRAS, INTS1, ZBTB18, TBCA, QSOX1, ADAMTS13, CYLD, CSNK1G3, RNF11, GTF2I, PRAF2, MED7,
CDK9, GLRB, HTATIP2, RCN1, CDC42EP3, CD248, BAD, SNUPN, HOXB6, CDCP1, PDE2A, RND3, SEC14L2, TP53BP2, SYNJ1, ZC3H11A, AGGF1, IDH3A, GUCY1B1, TRMT1L, MOSPD2, PMS2P3, LPIN1, WLS, CUEDC2,
LRRC49, ATP6V1C1, DCTN4, GPC1, ABL2, MED21, CBLL1, WSB2, ZBTB14, RBBP5, FAM131A, KDSR, LRP12, ZNF688, MAN2B2, RAB28, FXYD5, UBE2E1, AGPAT4, ZNF227, SGPP1, CAV2, UBE2H, ZNF623, EXOC5,
PGK1, ZNF576, NDUFAF3, BBS4, PLAUR, CPEB1, WARS1, AEBP1, SDHD, NIBAN1, MT3, KCNN4, RHOT1, ADAM15, TERF1, NDUFV1, SUN1, FBXO38, ELOC, RUBCN, SEPTIN7, RAB1B, RPN1, ARHGEF10, FGF5,
TSPAN32, ATP13A3, DNAAF11, NMD3, KIR2DL3, SLC30A5, UBE2A, PDP1, RGS3, DR1, RUNX1, TARS1, UBA6, TCF12, CMAS, PRAMEF10, IFT140, BNIP2, IRS2, NOAZFP, NR1D2, RACGAP1, MFN1, GABPA, SLC50A1,
PPP2R3B, RDH5, DDIT4, ATP8B2
